Disease: Idiopathic Basal Ganglia Calcification 5
Species: Rattus norvegicus
Database: Rat Genome Database disease ontology annotations
Identifier: DOID:9004933
Synonyms: IBGC5
Parent terms: is a basal ganglia calcification
Evidence codes: ISO sequence orthology

Genes annotated directly (1):
- Pdgfb (platelet derived growth factor subunit B): ISO from OMIM; ISO from ClinVar PMID:20301594
